Organism: Homo sapiens
Source: ChEA3 tissue library, urinary
Content: genes co-expressed with the factor in samples of this tissue

Co-expressed genes (300):
ZNF790, ZNF529, TAOK1, STXBP4, ZNF417, BMS1P2, RP11-1023L17.1, SMIM8, RP11-252A24.2, ALG10, POLR1HASP, SUGT1, ZNF518A, CASP8AP2, PRR4, PUS7L, TIMM23B, MTERF1, PGGT1B, ZFP30, ZNF546, VDAC1P8, ZNF780A, ZNF780B, ZBTB35,
AC002429.5, PARGP1, KRT18P31, NBPF1, STX17, ZNF543, ALG10B, ZNF571, DET1, SMG1P6, CACNB2, RP11-705C15.2, STXBP5, ZNF845, ZNF718, LIMD1, CC2D2B, ZNF460, ZNF564, MCM9, GUSBP1, SMG1P2, LRRC37BP1, ZNF404, RRN3P1,
CSPG4P11, MCPH1, NKAPP1, NBPF12, RP5-1021I20.4, ZNF550, TULP4, ZNF605, ZNF736, METTL15, ZC3H12B, ZNF224, ZNF761, ZNF154, RP11-33B1.1, ARK2N, MKRN3, CCDC144BP, UBE2Q2P1, JRK, CTB-20D2.1, USP3, TTBK2, GTF2IP12, PKD2L2,
GHRL, ZNF525, RP11-504P24.3, TPTEP1, GPATCH2L, ZNF875, LCORL, ZNF221, LRRC37A17P, PFN1P2, ZNF267, RP3-449O17.1, ANKRD18A, PEX1, KIF27, RBM12B, CEP192, ZNF75D, SETMAR, TAF1, TTC6, NPM1P26, NUTM2B, SPDYE1, ZNF345,
CSNK1G1, TMEM260, FBXL13, ZNF283, RP11-849H4.2, LINS1, ZNF607, ZNF808, PPHLN1, ZNF611, DTWD1, ZNF544, LRRC37B, NBPF3, REV3L, TANGO6, EDRF1, LINC00680, HYCC2, GAN, ZNF420, GAPDHS, MRPS31P5, TAS2R12P, ASXL3,
KLHL42, ZC3H10, SNX18P3, RP11-381O7.3, HMBOX1, ZNF451, ZNF816, ADAM20, PARG, SUGT1P3, ZNF805, BMS1P1, TOGARAM1, KLRA1P, SMG1P1, ERCC4, ZBTB37, ZNF813, MGA, BIRC6, CIBAR1, FAM231D, BMS1P4, RSU1P3, RP11-43F13.1,
LONP2, INSL6, ESR2, LINC01347, TIRAP, ALMS1, NHLRC2, AC006116.20, CCDC32, ADAT1, GRM3, DIP2C-AS1, RP1-283E3.4, RCAN3, DIS3L2, GANC, ANKRD18B, UHRF2P1, RRN3P3, RPL23AP64, DGKE, HAPSTR1, PTEN, FRG1HP, ZNF260,
ZBTB32, ZNF322, SPDYE5, ULK4, ZNF519, TTC5, ZNF140, PDXDC2P, CPLANE1, CHRNB2, RP11-295P9.13, EML6, GTF2H2C, RAB40A, RP11-15H20.8, TRMT44, EEF2K, TATDN1P1, TMEM161B, HMGN2P46, ZNF839, LCOR, CEP152, ZNF81, CH17-472G23.2,
RP11-646I6.3, HMGN2P35, AC093642.5, SLX4, TASOR2, AC007875.2, ZNF765, BP-2189O9.2, RIF1, THADA, ZNF337, DUSP19, CREB1, GUCY2C, RP11-726G1.1, PLEKHM3, CSPG4P12, DOP1A, HLA-L, DLEU1, WRN, ZNF37A, DISC1, USP45, ZFP14,
GDAP2, NBPF9, CROCCP3, SLC71A3P, CEP350, RP11-113D6.10, LRRC37A2, ARHGAP11B, NBPF11, USP6NL, FAM149B1, SCN9A, IQCH, ZNF585A, RPL23AP11, RICTOR, DNM1P51, PHIP, LRRC8B, SYT16, ZNF569, TAS2R64P, WDR7, ZNF567, ERCC6L2,
ERVK3-1, RCL1, ZNF587B, OR5E1P, ZNF772, NOTCH2NLA, CCDC180, LINC00674, ZNF225, NFATC3, ZRANB1, RP11-815J4.6, KIF28P, ADAM20P1, ZNF254, CTC-527H23.1, ZNF778, GARNL3, RP11-458D21.5, ERCC8, RP11-574K11.31, ZNF596, LRRC37A4P, CACNB4, RSKR,
SHQ1, RRN3P2, RP11-18B3.2, CHRFAM7A, TAS2R15P, RP13-726E6.2, FDPSP7, CTC-471F3.5, MON2, INTS6, BX004987.1, ZFP90, ULK4P2, SLC9A7, AF011889.5, PPP2R2D, ZNF286B, ZNF493, OR2C3, ZNF566, ERVFRD-1, KRT18P7, RAD52, OVOS2P, WHAMMP3

Transcription factor: ZNF573 (zinc finger protein 573)
